Organism: Danio rerio
Source: Alliance of Genome Resources disease annotations
Evidence codes: IEA electronic annotation

Associated genes (5):
- il6 (interleukin 6 (interferon, beta 2)): marker via orthology, IEA based on Il6 (Rno)
- slc26a4 (solute carrier family 26 member 4): implicated via orthology, IEA based on SLC26A4 (Hsa)
- tnfa (tumor necrosis factor a (TNF superfamily, member 2)): marker via orthology, IEA based on Tnf (Rno)
- il1b (interleukin 1, beta): marker via orthology, IEA based on Il1b (Rno)
- slc17a8 (solute carrier family 17 member 8): marker via orthology, IEA based on Slc17a8 (Rno)

Disease: cochlear disease
Pathological processes of the snail-like structure (COCHLEA) of the inner ear (LABYRINTH) which can involve its nervous tissue, blood vessels, or fluid (ENDOLYMPH).
Identifier: DOID:5463
Synonyms: cochlear diseases
Parent terms: is a inner ear disease
